Set: tRNA metabolic process
Species: Homo sapiens
Database: Harmonizome dataset GO Biological Process Annotations 2023
Description: The chemical reactions and pathways involving tRNA, transfer RNA, a class of relatively small RNA molecules responsible for mediating the insertion of amino acids into the sequence of nascent polypeptide chains during protein synthesis. Transfer RNA is characterized by the presence of many unusual minor bases, the function of which has not been completely established. (Gene Ontology, GO_0006399)
Link: http://amigo.geneontology.org/amigo/term/GO_0006399
Set type: biological process
Association: gene-biological process associations from curated gene annotations
Measurement: association by literature curation

Genes (20):
- AARS1 (alanyl-tRNA synthetase 1)
- ADAT1 (adenosine deaminase tRNA specific 1)
- ANG (angiogenin)
- DARS2 (aspartyl-tRNA synthetase 2, mitochondrial)
- DICER1 (dicer 1, ribonuclease III)
- DTD1 (D-aminoacyl-tRNA deacylase 1)
- DTD2 (D-aminoacyl-tRNA deacylase 2)
- ELAC2 (elaC ribonuclease Z 2)
- FARS2 (phenylalanyl-tRNA synthetase 2, mitochondrial)
- GTF3C1 (general transcription factor IIIC subunit 1)
- KARS1 (lysyl-tRNA synthetase 1)
- POP1 (POP1 ribonuclease P/MRP subunit)
- POP7 (POP7 ribonuclease P/MRP subunit)
- RPP21 (ribonuclease P subunit p21)
- RPP30 (ribonuclease P/MRP subunit p30)
- SLFN13 (schlafen family member 13)
- SSB (small RNA binding exonuclease protection factor La)
- THG1L (tRNA-histidine guanylyltransferase 1 like)
- YARS2 (tyrosyl-tRNA synthetase 2)
- ZFP36L1 (ZFP36 like 1 zinc finger CCCH-type)
